# RNA Polymerase III Transcription Initiation

Organism: Homo sapiens
Source: miEAA, miRPathDB Reactome mature

microRNAs (7):
- hsa-miR-1915-5p
- hsa-miR-200c-5p
- hsa-miR-331-3p
- hsa-miR-4308
- hsa-miR-4678
- hsa-miR-550a-3p
- hsa-miR-6841-3p
